Gene set: foxo4
Species: Homo sapiens
Database: Harmonizome dataset GeneRIF Biological Term Annotations
Description: forkhead box O4. This gene encodes a member of the O class of winged helix/forkhead transcription factor family. Proteins encoded by this class are regulated by factors involved in growth and differentiation indicating they play a role in these processes. A translocation involving this gene on chromosome X and the homolog of the Drosophila trithorax gene, encoding a DNA binding protein, located on chromosome 11 is associated with leukemia. Multiple transcript variants encoding different isoforms have been found for this gene. [provided by RefSeq, Jan 2010] (NCBI Entrez Gene Database, 4303)
Set type: biological term
Association: gene-biological term associations from literature-supported statements describing functions of genes
Measurement: association by literature curation

Genes (25):
FOXO4, MIR421, MAPK8IP1, YWHAZ, MTOR, TCF7L2, SREBF2, SERPINE1, YWHAQ, FOXO1, CYP51A1, PDCD4, PRKG1, EPAS1, RALA, TNPO1, MDM2, RPTOR, CREB1, MAPK8, HIF1A, MLST8, FOXO3, CTNNB1, ERBB2
